GO term: COPI vesicle coat
Species: Aspergillus nidulans FGSC A4
Database: Gene Ontology annotations
Description: One of two multimeric complexes that forms a membrane vesicle coat. The mammalian COPI subunits are called alpha-, beta-, beta'-, gamma-, delta-, epsilon- and zeta-COP. Vesicles with COPI coats are found associated with Golgi membranes at steady state.
Identifier: GO:0030126
Synonyms: coatomer
Parent terms: is a vesicle coat; part of Golgi apparatus; part of COPI-coated vesicle membrane
Aspect: cellular component
Evidence codes: IBA biological aspect of ancestor; IEA electronic annotation

Genes annotated directly: part of, IBA; IEA (7):
- ANIA_03026 (coatomer subunit alpha)
- ANIA_05972 (coatomer subunit beta')
- ANIA_00665 (protein aneA)
- ANIA_04547 (coatomer subunit gamma)
- ANIA_06080 (coatomer subunit zeta)
- ANIA_00922 (coatomer subunit delta)
- ANIA_01177 (coatomer subunit beta)
